# Tricho-hepato-enteric syndrome

Organism: Homo sapiens
Source: Enrichr library Rare Diseases AutoRIF ARCHS4 Predictions
Set type: genes associated with a disease
Resource: https://amp.pharm.mssm.edu/geneshot/

Genes (200):
NUP98, MCM3AP, ANKRD52, CPB2, TCF20, CERS2, KDM5C, EEF2, VARS1, DHX38, SETD1A, SUPT6H, CFHR5, RAVER1, LDB1, KDM2A, DCAF15, PPP6R2, EML3, ESYT2, LONP1, SEC24C, POLR2A, RANGAP1, FTCD,
BAG6, AKT1, DHX37, SCAF1, F9, RUSF1, KMT2B, SUN2, CSNK1G2, CYP11A1, U2AF2, ACTN4, SLC38A10, SCAP, ITIH4, SLC26A1, SEC16A, GATAD2A, CYP21A2, HNRNPU, ASXL1, HNRNPL, HTT, CHPF2, TRIP12,
ATXN7L3, KHSRP, RP5-966M1.6, MBL2, USP19, PIEZO1, SLC4A2, UBR4, CLUH, PHRF1, MOGS, PRKDC, SBF1, PCNX3, UPF1, ORM1, TLN1, CYP17A1, SEC61A1, SYMPK, UBTF, TAF15, GRK2, MYBBP1A, PBX2,
CARM1, WDR81, TBC1D2B, SRRT, MYH9, TAOK2, MED15, MTOR, INPPL1, ANAPC2, C8B, BAZ2A, ILF3, CLCN7, POR, ATP13A1, PRRC2A, NR5A1, HCFC1, CNOT3, C4B, SNRNP70, SUPT5H, KHNYN, FBRS,
XAB2, TRAPPC10, ZNF592, NOP9, PTBP1, HIRA, NUMA1, PKD1P1, SRCAP, ISY1-RAB43, RP11-958N24.1, DIAPH1, FAM120A, NUP153, CPSF1, PRPF8, CMTR1, CPSF7, SEPTIN9, ZDHHC5, C8A, PLXNB2, C9, MAN2C1, CIC,
GTF3C1, NUP210, ATXN2L, CNOT1, HUWE1, PLG, ERF, PPP6R1, CYP2C8, SP1, APOA5, PNPLA6, ABL1, CABIN1, FURIN, TRRAP, REXO1, SLC39A7, PRR12, H6PD, INTS1, TMEM259, SNRNP200, CLASRP, ITIH1,
C4A, DDX17, ARFGAP1, ZC3H7B, LENG8, C6, MAT1A, NDOR1, GCN1, CHD4, MYO9B, AOX1, SULT2A1, AHCTF1, ACIN1, MTND4P20, MINK1, RNF169, HMGXB3, SLC25A47, AP3D1, RRBP1, BRD2, SCARB1, EIF3B,
C3P1, INCENP, TYK2, HNRNPUL1, CCAR2, SRRM2, BLTP2, POLG, PAH, SF1, EIF4G1, POM121, NUP205, HPX, NCOR2, CFHR4, DIDO1, SMG5, HDLBP, GAK, DNM2, GANAB, FGB, PRKCSH, CYP2E1
